Phenotype: Abnormal pubic bone morphology
Species: Homo sapiens
Database: Human Phenotype Ontology gene annotations
Description: An anomaly of the the pubic bone, i.e., of the ventral and anterior of the three principal components (pubis, ilium, ischium) of the hip bone.
Identifier: HP:0003172
Synonyms: Abnormality of the pubic bone; Abnormality of the pubic bones; Abnormality of the pubis
Parent terms: is a Abnormal hip bone morphology
Child terms with annotated genes: Wide pubic symphysis (7); Aplasia/Hypoplasia of the pubic bone (21); Abnormal ossification of the pubic bone (12); Narrow foramen obturatorium (6)

Genes with this phenotype in their diseases (4):
- SMAD4 (SMAD family member 4): Myhre syndrome (ORPHA:2588, very frequent)
- RNU4ATAC (RNA, U4atac small nuclear): Microcephalic osteodysplastic primordial dwarfism types I and III (ORPHA:2636, very frequent)
- FLNA (filamin A): Melnick-Needles syndrome (ORPHA:2484, frequent)
- ATP7A (ATPase copper transporting alpha): Occipital horn syndrome (ORPHA:198, occasional)

Further genes annotated to more specific terms (43):
ABCC9, BMP1, BNIP1, CAV1, CBFB, CCDC8, CCN2, CCR6, COL11A2, COL2A1, CPLX1, CTBP1, CUL7, DMRT2, DYM, FGFR2, FIG4, FRAS1, FREM2, GJB2, GJB6, GRIP1, GSC, HLA-DRB1, HNRNPR,
HSPG2, INPPL1, INTU, IRF5, KAT6B, KIAA0319L, LETM1, MATN3, NELFA, NKX3-2, NSD2, OBSL1, PIGG, RUNX2, SETBP1, SIK3, TBX15, WNT7A
